Organism: Homo sapiens
Source: miEAA, NPInter mature

microRNAs (49):
- hsa-miR-320a-3p
- hsa-miR-548p
- hsa-miR-548m
- hsa-miR-320d
- hsa-miR-641
- hsa-miR-200a-3p
- hsa-miR-527
- hsa-miR-92a-1-5p
- hsa-miR-298
- hsa-miR-545-3p
- hsa-miR-93-3p
- hsa-miR-382-3p
- hsa-miR-335-3p
- hsa-miR-146a-3p
- hsa-miR-3187-3p
- hsa-miR-3163
- hsa-miR-103a-2-5p
- hsa-miR-1238-3p
- hsa-miR-92b-3p
- hsa-miR-22-3p
- hsa-miR-320b
- hsa-miR-367-3p
- hsa-miR-1251-5p
- hsa-miR-375-3p
- hsa-miR-518a-3p
- hsa-miR-3120-3p
- hsa-miR-590-3p
- hsa-miR-363-3p
- hsa-miR-4429
- hsa-miR-141-3p
- hsa-miR-330-3p
- hsa-miR-579-3p
- hsa-miR-505-3p
- hsa-miR-33a-3p
- hsa-miR-25-3p
- hsa-miR-488-3p
- hsa-miR-1260a
- hsa-miR-31-3p
- hsa-miR-320c
- hsa-miR-32-3p
- hsa-miR-1260b
- hsa-miR-338-3p
- hsa-miR-875-3p
- hsa-miR-626
- hsa-miR-337-3p
- hsa-miR-188-3p
- hsa-miR-9-3p
- hsa-miR-379-3p
- hsa-miR-124-3p

microRNA set: APBB2
